AGO3
Homo sapiens, Harmonizome dataset Pathway Commons Protein-Protein Interactions

argonaute RISC catalytic component 3. This gene encodes a member of the Argonaute family of proteins which play a role in RNA interference. The encoded protein is highly basic, contains a PAZ domain and a PIWI domain, and may play a role in short-interfering-RNA-mediated gene silencing. This gene is located on chromosome 1 in a tandem cluster of closely related family members including argonaute 4 and eukaryotic translation initiation factor 2C, 1. Two transcript variants encoding distinct isoforms have been identified for this gene. [provided by RefSeq, Jul 2008] (NCBI Entrez Gene Database, 192669)

Link: http://www.ncbi.nlm.nih.gov/gene/192669
Set type: interacting protein
Association: protein-protein associations from low-throughput or high-throughput protein-protein interaction data
Measurement: association by data aggregation

Genes (550):
ACTA2, ACTB, ACTBL2, AGK, AGO1, AGO2, AGO4, AHCY, AIFM1, ALB, ALDH1B1, ALDH3A2, ALYREF, AMPD1, ANP32A, ANP32B, APOBEC3B, ARF4, ARNT, ATAD3B, ATG3, ATG4A, ATG4B, ATG7, ATP1A1,
ATP1A3, ATP4B, ATP5F1A, ATP5F1B, ATP5F1C, ATP5ME, ATP6V0D2, BAG4, BCLAF1, BDNF, BEND5, BUB3, BYSL, C18orf32, C1QBP, CAD, CAND1, CAPZA1, CAPZB, CCT2, CCT3, CCT4, CCT5, CCT6A, CCT7,
CCT8, CDIPT, CFL1, CHCHD2, CHTOP, CIZ1, CKB, CLINT1, CLNS1A, CLTC, CLTCL1, CMAS, COPB1, COXFA4, CPSF6, CSNK2A1, CSNK2A2, CSNK2B, CSTB, CTPS1, CUL3, CUL5, CYP2C8, DAP3, DARS1,
DAZAP1, DBT, DCAF1, DDA1, DDOST, DDX1, DDX17, DDX20, DDX21, DDX3X, DDX5, DENND3, DGAT2L7P, DHCR7, DHX15, DHX57, DHX8, DHX9, DICER1, DLAT, DLD, DNAJA1, DNAJA2, DNAJB11, DNAJC10,
DNAJC7, DOCK7, DSP, DYNC1H1, DYNLL1, EDC4, EEF1A1, EEF1A2, EEF1G, EEF2, EFTUD2, EIF3A, EIF3CL, EIF3E, EIF3F, EIF3H, EIF3I, EIF3L, EIF3M, EIF4B, EIF4EBP3, EIF5A, EIF5A2, ELAVL1, EMD,
ENO2, EPRS1, ERH, EWSR1, EXOSC2, F8, FAF1, FAM151B, FASN, FLG2, FLNA, FLNC, FNTA, FOXK1, FOXK2, FUS, FYCO1, GABARAP, GABARAPL2, GALK1, GAPDH, GART, GCN1, GFAP, GMDS,
GMPS, GPC4, GRB2, GRWD1, GSTP1, GTF2I, GTF3C3, H1-2, H1-3, H2AC4, H2AJ, H2BC15, H2BC21, H4C6, HACD3, HADHA, HADHB, HBA2, HNRNPA0, HNRNPA1, HNRNPA2B1, HNRNPA3, HNRNPAB, HNRNPC, HNRNPCL1,
HNRNPD, HNRNPDL, HNRNPF, HNRNPH1, HNRNPH2, HNRNPH3, HNRNPK, HNRNPL, HNRNPM, HNRNPR, HNRNPU, HNRNPUL1, HNRNPUL2, HSP90AA1, HSP90AB1, HSP90AB2P, HSPA1B, HSPA1L, HSPA4, HSPA4L, HSPA5, HSPA6, HSPA7, HSPA8, HSPA9,
HSPB1, HSPD1, HSPH1, IGF2BP1, ILF2, ILF3, IPO4, IPO8, IPO9, IQCB1, IQGAP2, IQSEC1, IRS4, ITCH, JAK1, KDM1A, KEAP1, KHDRBS1, KHSRP, KLHL12, KPNA2, KRT1, KRT10, KRT13, KRT14,
KRT2, KRT24, KRT27, KRT5, KRT71, KRT75, KRT9, KYAT3, LGALS3BP, LRRC4, LRRC47, LTV1, MAMDC2, MAP1A, MAP1B, MAP1LC3A, MAP1S, MAP4, MAP7D1, MARS1, MAT2A, MATR3, MCCC2, MCM3, MDH2,
MIF, MOV10, MRPL12, MRPL17, MRPS11, MRPS14, MRPS22, MRPS23, MRPS28, MRPS35, MSH6, MTAP, MTHFD1, MTHFD1L, MYCBP, MYCBP2, MYH10, MYH9, MYL12A, MYO1B, NAP1L1, NASP, NCOA5, NEK1, NFKB1,
NIPSNAP1, NIPSNAP2, NME1, NONO, NPM1, NQO2, NSMAF, NUCLEOLIN, NUP214, OAT, OBSL1, OTOP2, OTUD4, OXA1L, PABPC1, PABPC4, PCMT1, PCNA, PDCD6, PDCD6IP, PDIA6, PDXK, PEF1, PGAM5, PGGT1B,
PHB2, PHGDH, PKM, PLOD1, PLOD3, POFUT2, POLDIP2, POLR2C, POLR2H, PPA1, PPIA, PPP1CA, PPP1CB, PPP1CC, PRDX1, PRDX2, PRDX3, PRDX6, PRKAR1A, PRKAR2A, PRKCI, PRKDC, PRMT5, PRPF19, PRPF31,
PRPF38B, PRPF39, PRPF6, PRPF8, PSMB5, PSMD3, PSPC1, PTBP1, PTGES3, PTS, PURA, QPCTL, RACK1, RASSF1, RASSF5, RBBP6, RBM10, RBM12B, RBM14, RBM15, RBM15B, RBM22, RBM3, RBMX, RBMXL2,
RCBTB1, RCC2, RNPS1, RPL10, RPL10A, RPL11, RPL12, RPL13, RPL14, RPL18, RPL18A, RPL21, RPL22, RPL23, RPL23A, RPL24, RPL27, RPL27A, RPL28, RPL29, RPL3, RPL30, RPL31, RPL32, RPL35,
RPL36, RPL38, RPL4, RPL5, RPL6, RPL7, RPL8, RPLP0, RPLP1, RPLP2, RPS10P5, RPS11, RPS12, RPS13, RPS14, RPS15A, RPS16, RPS17, RPS18, RPS19, RPS2, RPS20, RPS23, RPS25, RPS26,
RPS27, RPS27L, RPS3, RPS3A, RPS4X, RPS5, RPS6, RPS8, RPS9, RPSA, RRP1, RTCB, RTRAF, RUVBL1, RUVBL2, S100A8, S100A9, SAFB, SAFB2, SAMHD1, SART3, SDHA, SEC23A, SEC24B, SEC61A1,
SERBP1, SET, SF3A1, SF3B3, SFPQ, SKIC3, SKIC8, SLC22A2, SLC25A1, SLC25A10, SLC25A13, SLC25A22, SLC25A3, SLC25A4, SLC25A5, SLC25A6, SLC7A9, SMAD6, SMARCC2, SMURF2, SNRNP200, SNRNP70, SNRPC, SNRPD1, SNRPD2,
SNRPD3, SNRPE, SNRPG, SPIN1, SPTAN1, SPTBN1, SQSTM1, SRP9, SRPX, SRRM2, SRRT, SRSF1, SRSF10, SRSF2, SRSF3, SRSF4, SRSF7, SRSF9, SSBP1, SSR4, STK3, STK38, STK4, STRBP, SUCLA2,
SUN2, SUPT4H1, SYNCRIP, TAB1, TAF15, TARBP2, TARDBP, TCEAL1, TCP1, TECR, TFG, THOC6, THRAP3, TIA1, TIAL1, TICAM2, TIMM50, TMED1, TMED10, TMED2, TMED7, TMED9, TMEM160, TMEM33, TNRC6A,
TNRC6B, TNRC6C, TPR, TRA2A, TRAP1, TRIM11, TRIM21, TRIM28, TRIM41, TSLIG3A, TSR1, TUBA1A, TUBA1C, TUBA3C, TUBA4A, TUBB, TUBB1, TUBB2A, TUBB4A, TUBB4B, TUFM, TXN, UBA52, UBB, UBC,
UBE2L3, UBE2O, UBR4, UBR5, USP11, USP34, USP7, USP9X, VIM, WDR5, WDR77, WWP1, WWP2, XRCC6, XRN2, YAE1, YBEY, YBX1, YBX3, YLPM1, ZCCHC8, ZNF326, ZNF346, ZNF638, ZRANB2
